Organism: Schizosaccharomyces pombe
Source: PomBase single-locus phenotype annotations

Genes whose perturbation gives this phenotype (1):
- lem2 (LEM domain nuclear inner membrane protein Heh1/Lem2): lem2-K7R (amino_acid_mutation, Not assayed or wild type, quantitative PCR) PMID:37970674

Phenotype: normal centromeric inner repeat transcript level
A cell phenotype observed in the vegetative growth phase of the life cycle in which RNAs transcribed from the centromere inner repeat region are present at normal levels (i.e. indistinguishable from wild-type).
Identifier: FYPO:0008178
Parent terms: is a normal centromeric RNA level during vegetative growth
